Organism: Homo sapiens
Source: DGIdb

Targets (6):
- POLK (DNA polymerase kappa): DTC
- KAT2A (lysine acetyltransferase 2A): DTC
- THRA (thyroid hormone receptor alpha): agonist; GuideToPharmacology
- THRB (thyroid hormone receptor beta): agonist; GuideToPharmacology
- USP1 (ubiquitin specific peptidase 1): DTC
- VDR (vitamin D receptor): DTC

Compound: RT3
